# ZNF232 (zinc finger protein 232)

Organism: Homo sapiens
Source: ChEA3 tissue library, adipose
Content: genes co-expressed with the factor in samples of this tissue

Co-expressed genes (300):
MDP1 POLR1H ZNF32 ZNF174 ZDHHC4 MRPL36 PSMD7 SMIM26 TMEM128 RBFA ZFAND2A CKS1B ZCCHC17 MYG1 EMC9 C10orf143 CHMP4A UCHL3 TSTD3P RAMAC ACOT6 GABARAP RP3-461F17.3 CCNQ MRPS18C
MRPS31 LSM1 TIMM9 CBR3 MRPL46 POLDIP2 OVCA2 SERGEF UBE2L3 TEN1 PRR13 RP11-108M9.5 COX16 C6orf47 NINJ2 PSMB3 FTCDNL1 CWC15 MRPS9 EOLA1 SNUPN RP13-512J5.1 CENPBD1P MED4 GPN1
SNAPC5 GCSHP5 AAMDC TMEM256 ACYP2 PRR34 LAP3 RAB40B INTS12 NUPR2 RP11-345F18.1 VMA12 RP11-81A22.5 EOLA2 NOL12 ANG CALHM6 UBXN8 NUDT7 ZNF57 MBLAC1 DGUOK CPO NME2 AP003419.11
EIF2B2 RP11-834C11.7 MISFA OR7E38P RPL23AP1 PYM1 RP1-302G2.5 IMMP1L RP11-453E17.3 MT1DP NBDY MCMDC2 PRKRA HSPA14 ABHD16A UGT2B4 KDM8 AC131097.4 MED27 TTC36 CIMIP6 RP11-104G3.2 EMG1 EXO5 RNF185
TMEM265 PSMA2 OR7E14P RP11-195F19.5 KCNE5 COX20 MKKS AC245100.1 ZNF410 C16orf46 RP11-1221G12.2 SMIM10L2A ERVK3-1 RP11-322E11.6 AC090958.5 SUV39H1 RP11-763B22.3 RPL13AP25 TCP10L NDUFV2P1 RNASE4 HDAC3 RP11-27I1.4 SMIM10L2B RIOX1
FKBP4 SLC50A1 RP11-111F5.5 SMIM2 SLC30A5 PAIP2 PRPF18 GFER MT1X RP4-777O23.3 ZNF550 PINK1 E2F4 RP11-903H12.5 ERLEC1P1 CH17-270A2.2 BBOF1 RP11-65B7.2 ATG101 ALX3 OGFOD2 RFPL3S EIF6 RP11-475I24.9 XXBAC-BPG181B23.6
TNF ALKBH6 MIPEPP3 FAM187A SYNJ2BP-COX16 WASHC2FP RP11-456N14.6 ATP6V1F AC010547.9 RBM4B RPS10 MS4A15 CCDC192 HMGN2P15 NBEAP3 WASHC2EP TDH MTX1 VPS11 TMEM191B TMEM238L RP11-15H20.8 SLIRP MRPL35 ARL6IP4
KIF9 MED8 TPTE2P5 CIBAR1 ERICH6 NUP210P3 CATSPERZ TSLP RP11-392E22.9 RXYLT1 PPP1R2 PTCHD3P1 RAET1G PHKG2 ADSL MRPS31P4 IMP3 PA2G4 RP11-119J18.1 RP11-407P15.1 RP11-369J21.13 RP11-505K9.4 RPL23AP74 SRP54-AS1 FADD
FBXW10B OBI1 RP11-795F19.5 PIGBOS1 OR8T1P RP11-113D6.10 GPR61 SFTA2 ACMSD COX7A2L RPL23AP53 NARS2 RAB3A RP11-425L10.1 RPL23AP2 PPIEL LINC02881 SRA1 PGBD4P3 CERS2 SKIC8 RP11-248C1.3 RP11-204M4.2 ATE1OSP GPS2
AP000347.4 RP11-403P17.5 PGAM2 CDK3 AK1 TMEM102 CCL27 HSFY2 RPSAP41 MTRF1L RP11-392E22.5 NUP37 LY6D PRPF31 MIPEP UPK1A DEFB109D RP11-402G3.5 RP11-756A22.7 AC144568.4 AC005779.2 LRRC37A6P SAPCD1 INHCAP IFITM4P
C1QTNF9B LRRC7 ACSM4 RP11-74C1.2 RP4-614O4.11 FAM187B2P ZNF705A AKR1C8 TMA7 RP11-213G2.1 LAMP5 LRRC75A GAPDHS RPS21P4 SMURF2P1 NOS2 ZNF137P RP11-23J9.6 SIGLEC17P CTD-2547E10.6 SCAMP1 SPDYE18 RFPL1 ZSCAN32 ST7
GLUD1P6 LINC03124 FAM238A LILRA4 AC016582.2 RP11-848P1.9 PARP16 PTMAP4 KCNK4 KCNC2 MTLN SLC39A12 RP11-303G3.6 RP11-382B18.5 ST3GAL1P1 HCG22 CTD-2104P17.1 FAM25A RP11-193F5.4 H3P4 RPL7P42 CTD-2313N18.7 GLUD1P2 AC018804.6 RPL37A
